GLIS1 (GLIS family zinc finger 1) (part 3 of 7)
Homo sapiens, UniBind robust binding sites

Method: ChIP-seq peaks with a well-placed motif match, within 1000 bases of a transcription start site; from most of the collection's experiments

Genes with a site, most supported first, continued:
CACNG5, CACNG4, ENSG00000289877, PSMD12, C17orf58, KPNA2, ENSG00000237854, LOC124904048, ENSG00000291214, AMZ2, AC005332.4, ENSG00000290793, AC005332.1, SLC16A6, ARSG, AC007780.1, WIPI1, PRKAR1A, AC079210.1, FAM20A, ABCA5, KCNJ2, KCNJ2-AS1, ENSG00000228639, LINC01152,
SOX9, SOX9-AS1, ENSG00000227036, LINC02003, SLC39A11, COG1, VCF1, MTNAP1, CPSF4L, AC103809.1, GPRC5C, NHERF1, ENSG00000266036, MIR3615, NAT9, SLC38A12, USH1G, OTOP2, HID1, CDR2L, KCTD2, ATP5PD, NT5C, ENSG00000279035, JPT1,
SUMO2, NUP85, MIF4GD, MIF4GD-DT, SLC25A19, GRB2, ENSG00000265342, MIR3678, TMEM94, LLGL2, SMIM5, ERLN, GALK1, H3-3B, UNK, MIR4738, TRIM47, MRPL38, FBF1, ACOX1, TEN1, TEN1-CDK3, CDK3, EXOC7, FOXJ1,
RNF157-AS1, RNF157, UBALD2, PRPSAP1, SPHK1, AANAT, SNHG16, AC015802.4, ST6GALNAC2, LOC105274304, MXRA7, AC005837.4, JMJD6, METTL23, AC016168.4, LOC105371899, ENSG00000280122, SEC14L1, SEPTIN9, SEPTIN9-DT, TNRC6C, TMC6, SYNGR2, TK1, AFMID,
BIRC5, ENSG00000267737, SOCS3, SOCS3-DT, PGS1, ENSG00000267432, CYTH1, USP36, TIMP2, CEP295NL, AC100788.1, C1QTNF1, CBX2, CBX8, AC100791.2, CBX4, AC100791.3, TBC1D16, GAA, SLC26A11, SGSH, RNF213, ENDOV, RNF213-AS1, AC120024.1,
ENSG00000279273, NPTX1, LOC400627, CHMP6, AC127496.5, BAIAP2, MIR3065, MIR338, MIR1250, AC115099.1, PVALEF, CEP131, TMEM105, RENO1, AC110285.5, ACTG1, ENSG00000289182, FAAP100, NPLOC4, TSPAN10, PDE6G, OXLD1, MIR6786, SLC25A10, MCRIP1,
P4HB, ARHGDIA, ANAPC11, ALYREF, PCYT2, SIRT7, PYCR1, ASPSCR1, CENPX, LRRC45, RAC3, GPS1, RFNG, AC129510.1, CCDC57, SLC16A3, CD7, TEX19, NARF, NARF-AS2, ENSG00000279744, WDR45B, ENSG00000279613, TBCD, METRNL,
AC144831.1, MIR8078, ROCK1P1, CLUL1, ENOSF1, YES1, AP000894.4, ENSG00000266575, ENSG00000265179, AP000894.3, SMCHD1, CBX3P2, EMILIN2, ENSG00000289061, LPIN2, MYL12A, AP005329.3, TGIF1, AP002478.2, DLGAP1, EPB41L3, TMEM200C, LOC121725015, AP001021.3, L3MBTL4,
LAMA1, PTPRM, ENSG00000266149, MTCL1, NDUFV2, ENSG00000265257, ENSG00000288939, ANKRD12, NDUFV2-AS1, TWSG1, TWSG1-DT, AP001033.3, RALBP1, PPP4R1, RAB31, VAPA, APCDD1, NAPG, PIEZO2, GNAL, AP005137.2, MPPE1, AP001269.4, IMPA2, ENSG00000280302,
ENSG00000289550, AP005264.1, TUBB6, AFG3L2, PRELID3A, PSMG2, SPIRE1, CEP76, PTPN2, SEH1L, CEP192, ENSG00000266969, LDLRAD4, AP005131.2, ROCK1, GREB1L, ESCO1, AC106037.3, ABHD3, MIB1, GATA6, GATA6-AS1, AC027449.1, CABLES1, AC011731.1,
SLC35D4, RMC1, LAMA3, TTC39C, TTC39C-AS1, OSBPL1A, IMPACT, ZNF521, SS18, TAF4B, AC007996.1, KCTD1, AC090206.1, AQP4-AS1, AQP4, CHST9, CDH2, DSC3, DSC2, ENSG00000265888, DSG2, AC017100.1, RNF138, ENSG00000265008, GAREM1,
LOC112268208, ENSG00000228835, NOL4, AC104985.2, DTNA, MAPRE2, ZNF24, ZNF396, INO80C, ENSG00000267140, ENSG00000289891, GALNT1, RPRD1A, ELP2, SLC39A6, ENSG00000288917, FHOD3, TPGS2, KIAA1328, LOC124904288, LINC01902, SETBP1-DT, SETBP1, PSTPIP2, ATP5F1A,
HAUS1, ARK2C, PIAS2, KATNAL2, HDHD2, IER3IP1, ENSG00000267228, SKOR2, ENSG00000287673, SMAD2, ZBTB7C, ENSG00000286583, CTIF, SMAD7, ENSG00000266905, DYM, LIPG, ACAA2, SCARNA17, ENSG00000252139, ENSG00000267322, MYO5B, MBD1, CXXC1, SKA1,
MAPK4, ME2, SMAD4, ENSG00000289868, MEX3C, MBD2, C18orf54, STARD6, RAB27B, CCDC68, TCF4, LOC105372126, FECH, ATP8B1, NEDD4L, ALPK2, MALT1, MALT1-AS1, SEC11C, LMAN1, CCBE1, AC010776.2, PMAIP1, CDH20, AC090409.1,
RNF152, TNFRSF11A, ZCCHC2, BCL2, KDSR, KDSR-DT, VPS4B, HMSD, SERPINB8, LOC105372165, CDH7, TMX3, RTTN, LOC105372180, SOCS6, ENSG00000288828, CYB5A, CNDP2, PTGR3, ZNF516-AS1, MBP, GALR1, ATP9B, ENSG00000267287, ENSG00000267409,
CTDP1, CTDP1-DT, AC068473.5, HSBP1L1, TXNL4A, AC090360.1, RBFA, ADNP2, PARD6G, PLPP2, C2CD4C, SHC2, MADCAM1, GZMM, BSG, ENSG00000267751, FGF22, RNF126, FSTL3, MISP, PTBP1, PRTN3, ELANE, CFD, KISS1R,
WDR18, AC004528.2, TMEM259, RNU6-2, ARHGAP45, POLR2E, STK11, CIRBP, FAM174C, EFNA2, PWWP3A, GAMT, DAZAP1, APC2, C19orf25, REEP6, PCSK4, PLK5, AC027307.1, ADAMTSL5, MEX3D, AC005256.1, ATP8B3, REXO1, AC012615.1,
AC012615.5, ABHD17A, CSNK1G2-AS1, MKNK2, IZUMO4, MOB3A, AP3D1, DOT1L, PLEKHJ1, MIR6789, PEAK3, SPPL2B, LSM7, TIMM13, LINC01775, AC092068.2, DIRAS1, AC006538.4, AC006538.1, SLC39A3, ENSG00000267001, THOP1, ZNF554, ZNF555, ZNF57,
ZNF77, ENSG00000288906, TLE6, TLE2, NCLN, NFIC, SMIM24, FZR1, MFSD12, AC005786.2, GIPC3, TBXA2R, CACTIN-AS1, CACTIN, PIP5K1C, TJP3, APBA3, MRPL54, RAX2, MATK, ENSG00000266989, DAPK3, PIAS4, ZBTB7A, MAP2K2,
ANKRD24, EBI3, YJU2, ENSG00000280247, SHD, MPND, AC007292.2, SH3GL1, CHAF1A, UBXN6, PLIN5, SEMA6B, TIPE1, DPP9, MIR7-3HG, ENSG00000290068, TICAM1, PLIN3, KDM4B, PTPRS, TINCR, SAFB2, SAFB, RPL36, HSD11B1L,
MICOS13, NRTN, FUT3, CAPS, AC104532.2, RANBP3, RANBP3-DT, RFX2, ENSG00000284490, MLLT1, GTF2F1, ENSG00000214347, MIR6790, KHSRP, SLC25A23, TUBB4A, CD70, TRIP10, SH2D3A, ZNF557, MBD3L3, INSR, PEX11G, PNPLA6, CAMSAP3,
STXBP2, AC008763.1, RETN, FCER2, EVI5L, PRR36, LRRC8E, TIMM44, AC010336.8, ELAVL1, ENSG00000289255, CERS4, AC022146.2, CD320, ENSG00000267986, ADAMTS10, NFILZ, ZNF558, MBD3L1, ZNF699, ZNF559, ZNF559-ZNF177, ZNF426, ZNF426-DT, ZNF121,
ZNF561, ZNF561-AS1, ZNF562, ENSG00000196605, FBXL12, LOC124900430, UBL5, PIN1, PIN1-DT, SHFL, ANGPTL6, PPAN, PPAN-P2RY11, EIF3G, DNMT1, MIR4322, S1PR2, MRPL4, ICAM5, ENSG00000267303, RAVER1, AC114271.1, TYK2, CDC37, MIR1181,
PDE4A, KEAP1, S1PR5, ATG4D, KRI1, CDKN2D, SLC44A2, QTRT1, DNM2, MIR638, MIR6793, TMED1, C19orf38, CARM1, YIPF2, TIMM29, LDLR, SPC24, KANK2, ENSG00000267082, DOCK6, RAB3D, PLPPR2, PRKCSH, ODAD3,
ZNF653, ENSG00000267477, CNN1, ZNF627, ZNF833P, ENSG00000289985, ZNF441, ZNF433-AS1, ZNF433, ZNF136, ZNF44, ZNF709, ENSG00000269755, ENSG00000196826, ZNF564, ZNF791, ZNF490, DHPS, ENSG00000285589, AC010422.2, GNG14, FBXW9, TNPO2, TRIR, JUNB,
PRDX2, THSD8, MAST1, RTBDN, DNASE2, AC020934.2, SYCE2, MIR5695, CALR, AC092069.1, DAND5, TRMT1, NACC1, ENSG00000267512, STX10, IER2, YJU2B, MRI1, ZSWIM4, MIR27A, MIR23A, MIR24-2, ENSG00000267519, NANOS3, BRME1,
CC2D1A, PODNL1, DCAF15, RFX1, AC022098.4, IL27RA, AC022098.2, PALM3, MISP3, MIR1199, ENSG00000141858, PRKACA, LOC124904642, ASF1B, AC011509.3, ENSG00000267147, ENSG00000266913, ADGRE5, AC008569.1, PKN1, DNAJB1, TECR, MIR639, NDUFB7, ADGRE3,
ZNF333, ADGRE2, SYDE1, HACL2, AKAP8, WIZ, MIR1470, CYP4F22, CYP4F3, TPM4, ENSG00000279198, RAB8A, AP1M1, AC020911.3, KLF2, MED26, ENSG00000141979, TMEM38A, SMIM7, ENSG00000268790, AC008737.3, SIN3B, MYO9B, HAUS8, USE1,
OCEL1, NR2F6, ENSG00000269095, MRPL34, BST2, BISPR, TMEM221, SLC27A1, PGLS, PGLS-DT, COLGALT1, MAP1S, FCHO1, B3GNT3, SNORA68, SLC5A5, ENSG00000279617, KCNN1, ARRDC2, ENSG00000273654, MAST3, IL12RB1, MPV17L2, AC005759.1, PDE4C,
IQCN, LSM4, PGPEP1, ISYNA1, ELL, FKBP8, UBA52, REX1BD, KLHL26, CRTC1, COPE, DDX49, HOMER3, ENSG00000269019, SUGP2, ARMC6, SLC25A42, ENSG00000288837, ENSG00000213999, ENSG00000064489, RFXANK, BORCS8, GATAD2A, CILP2, LPAR2,
GMIP, ATP13A1, ZNF101, ENSG00000266904, ZNF56P, ENSG00000289297, ZNF724, ENSG00000269107, ENSG00000283201, AC092329.4, ZNF254, ENSG00000279425, LINC00662, LINC02987, AC011524.1, RN7SL340P, VSTM2B-DT, POP4, PLEKHF1, C19orf12, ENSG00000289030, CCNE1, AC008507.2, ENSG00000266910, ENSG00000267692,
TSHZ3, ENSG00000267662, DPY19L3, DPY19L3-DT, PDCD5, ANKRD27, NUDT19, ENSG00000267475, AC008738.1, ENSG00000289378, LRP3, CEBPA, CEBPA-DT, CEBPG, PEPD, CHST8, KCTD15, LSM14A, AC010504.1, GPI, UBA2, LOC124904695, WTIP, ZNF302, SCGB2B2,
ENSG00000279329, ZNF181, AC020910.5, ZNF792, GRAMD1A, ENSG00000269303, SCN1B, LGI4, FXYD5, LSR, FFAR2, DMKN, TMEM147, TMEM147-AS1, COX6B1, KMT2B, IGFLR1, HSPB6, PROSER3, ARHGAP33, NPHS1, APLP1, ENSG00000280194, ENSG00000267113, SDHAF1,
SYNE4, WDR62, THAP8, ENSG00000280023, OVOL3, CAPNS1, LINC00665, ZFP14, ZFP82, AC092295.1, ZNF260, ZNF382, ENSG00000225975, ZNF829, ZNF568, ZNF875, ZFP30, ZNF607, ENSG00000267552, SIPA1L3, WDR87, DPF1, PPP1R14A, C19orf33, YIF1B,
KCNK6, AC005625.1, AC005789.1, TSLIG3C, MAP4K1-AS1, LGALS7, LGALS4, SIRT2, NFKBIB, FBXO17, AC011455.6, SYCN, ENSG00000268510, LRFN1, GMFG, SAMD4B, PLEKHG2, DYRK1B, FBL, ZNF546, ZNF780B, ZNF780A, AC005614.1, ENSG00000269749, MAP3K10,
AKT2, PLD3, C19orf47, PRX, SERTAD1, SERTAD3, SERTAD3-AS1, SPTBN4, SHKBP1, NUMBL, CYP2S1, CCDC97, LOC105372401, TGFB1, TMEM91, AC011462.4, B3GNT8, AC243960.3, ENSG00000289298, MIR6797, RABAC1, ATP1A3, ENSG00000285505, CIC, PAFAH1B3,
PRR19, TMEM145, MEGF8, ENSG00000213904, CXCL17, LINC03078, PHLDB3, ETHE1, ZNF575, ZNF576, IRGQ, SRRM5, ZNF428, IRGC, KCNN4, ZNF230, ZNF230-DT, ZNF223, ZNF284, ZNF235, ENSG00000267173, ZNF285, ENSG00000267188, ZNF229, ZNF180,
PVR, ENSG00000288773, BCL3, BCAM, APOE, APOC1, APOC1P1, CLPTM1, RELB, ZNF296, GEMIN7, PPP1R37, ENSG00000267348, AC005757.1, NKPD1, TRAPPC6A, BLOC1S3, MARK4, CKM, KLC3, ERCC2, PPP1R13L, POLR1G, ERCC1, FOSB,
RTN2, PPM1N, EML2-AS1, QPCTL, FBXO46, ENSG00000267395, FOXA3, IRF2BP1, MYPOP, NOVA2, CCDC61, IGFL4, IGFL1, AC006262.3, HIF3A, ENSG00000291298, ENSG00000269151, CCDC8, PTGIR, ENSG00000279161, DACT3, STRN4, FKRP, SLC1A5, AC008622.2,
NPAS1, CCDC9, AC008532.1, DHX34, ENSG00000288827, MEIS3, NAPA, SELENOW, TPRX1, ELSPBP1, PLA2G4C, LIG1, ZSWIM9, ZNF114, ENSG00000268186, ODAD1, SYNGR4, TMEM143, GRIN2D, CYTH2, LOC105372430, LMTK3, SACK1E, SPHK2, AC022154.1,
DBP, CA11, IZUMO1, PLEKHA4, PPP1R15A, NUCB1, DHDH, BAX, AC026803.2, LHB, SAXO3, ENSG00000267685, ENSG00000268669, NTF4, AC008687.3, ENSG00000283663, SNRNP70, TRPM4, AC011450.1, TEAD2, DKKL1, PTH2, SLC17A7, PIH1D1, ALDH16A1,
FLT3LG, ENSG00000273189, RPL13A, COX6CP7, FCGRT, BCL2L12, IRF3, FUZ, PTOV1, PTOV1-AS1, PNKP, TBC1D17, AKT1S1, IL4I1, ATF5, NUP62, ZNF473CR, ZNF473-AS1, MYH14, NR1H2, ENSG00000289950, LRRC4B, C19orf81, SHANK1, KLK1,
KLK15, KLK4, ENSG00000269403, ZNF175, ENSG00000289967, ZNF615, ZNF432, AC011468.5, ZNF616, ZNF528, ZNF528-AS1, ZNF808, ZNF83, LOC122539214, ZNF888, ENSG00000269646, ZNF321P, ZNF816, ZNF816-ZNF321P, ZNF160, ZNF845, ZNF525, ZNF765, ZNF761, TPM3P9,
ZNF331, MYADM, PRKCG, CACNG8, CACNG6, CNOT3, TMC4, TSEN34, RPS9, AC245052.1, ENSG00000224579, LILRB2, LENG8, CDC42EP5, RDH13, EPS8L1, PPP1R12C, AC010327.8, TNNT1, DNAAF3-AS1, SYT5, AC010327.5, AC010327.7, TMEM86B, HSPBP1,
BRSK1, KMT5C, COX6B2, RPL28, TMEM238, UBE2S, ISOC2, ZNF628, ENSG00000269859, NAT14, SBK2, ZNF579, ZNF524, FIZ1, ZNF865, ZNF580, CCDC106, U2AF2, AC008735.1, EPN1, AC008735.2, LINC01864, ZNF787, ZNF444, ZSCAN5A,
ZSCAN5A-AS1, AC006116.9, ZNF542P, ZNF583, ZNF667-AS1, ZNF667, ZNF471, ZFP28, ZFP28-DT, ZNF470, ZNF470-DT, ZNF264, ZNF543, ZNF548, ENSG00000269533, ZNF549, ZNF550, ZNF211, TPRG1LP1, ZNF552, ZNF606, ZNF606-AS1, ZSCAN18, LOC124904784, ZNF274,
A1BG-AS1, ZNF497, ENSG00000252211, ENSG00000268230, ENSG00000269054, ZNF837, RNF225, ZNF584, ENSG00000232098, ZNF324B, ZNF324, ZNF446, AC012313.7, CHMP2A, ENSG00000267858, MZF1, RPL23AP79, FAM110C, TMEM18, TMEM18-DT, ENSG00000223751, LINC01115, SNTG2, SNTG2-AS1, EIPR1,
TRAPPC12, ADI1, LOC124907725, ID2, MBOAT2, ITGB1BP1, CPSF3, ADAM17, ENSG00000271855, YWHAQ, ENSG00000243491, TAF1B, GRHL1, KLF11, RRM2, ODC1, ENSG00000257135, ATP6V1C2, PDIA6, KCNF1, FLJ33534, CIMIP5, SLC66A3, ROCK2, E2F6,
LPIN1, TRIB2, AC009486.2, VSNL1, SMC6, GEN1, KCNS3, RDH14, SDC1, PUM2, RHOB, ENSG00000290108, AC023137.1, HS1BP3, GDF7, LDAH, ENSG00000224361, FKBP1B, ITSN2, NCOA1, DNAJC27, DNAJC27-AS1, AC013267.2, DTNB, ASXL2,
KIF3C, RAB10, HADHA, HADHB, DPYSL5, MAPRE3, EMILIN1, CGREF1, GTF3C2, GTF3C2-AS2, ZNF513, NRBP1, ZNF512, ENSG00000259080, CCDC121, GPN1, SUPT7L, SLC4A1AP, LINC01460, MRPL33, FOSL2, FOSL2-AS1, PPP1CB, LOC100505774, WDR43,
CLIP4, YPEL5, LBH, GALNT14, DPY30, ENSG00000288937, BIRC6, LTBP1, CRIM1, FEZ2, STRN, PRKD3, PRKD3-DT, QPCT, CDC42EP3, RMDN2, CYP1B1, CYP1B1-AS1, RNU6-951P, ATL2, ENSG00000271443, HNRNPLL, SOS1, MAP4K3, MAP4K3-DT,
EML4, EML4-AS1, MTA3, ENSG00000232202, AC010883.3, ZFP36L2, LINC01126, PLEKHH2, C1GALT1C1L, PPM1B, ENSG00000273106, ENSG00000285542, ENSG00000276229, ENSG00000277809, PRKCE, EPAS1, CRIPT, PIGF, ENSG00000239332, TTC7A, MCFD2, EPCAM, MSH2, MSH6, FBXO11,
FOXN2, LOC105374593, STON1-GTF2A1L, STON1, PSME4, ACYP2, SPTBN1, ENSG00000227799, RPS27A, CLHC1, MTIF2, CCDC88A, PPP4R3B-DT, PPP4R3B, EFEMP1, CCDC85A, VRK2, AC068193.1, FANCL, AC007250.1, ENSG00000228590, BCL11A, PAPOLG, REL, REL-DT,
AHSA2P, XPO1, FAM161A, ENSG00000289247, B3GNT2, TMEM17, OTX1, MDH1, WDPCP, UGP2, ENSG00000289943, VPS54, PELI1, AFTPH, ENSG00000260101, ENSG00000226756, SERTAD2, SLC1A4, CEP68, LINC02245, RAB1A, ACTR2, ENSG00000273763, LOC105374780, ENSG00000226819,
PPP3R1, CNRIP1, APLF, FBXO48, PROKR1, ANTXR1, GFPT1, AAK1, ANXA4, MXD1, C2orf42, TGFA, ADD2, VAX2, ENSG00000277764, NAGK, AC007881.3, PAIP2B, ZNF638, DYSF, SPR, EMX1, SFXN5, RAB11FIP5, AC010913.1,
SMYD5, FBXO41, RNA5SP97, DGUOK-AS1, TET3, AC073046.1, MOB1A, MTHFD2, RTKN, WBP1, MOGS, AC005041.5, TTC31, CCDC142, PCGF1, AUP1, HTRA2, DOK1, LOXL3, LOC102724497, HK2, HK2-DT, POLE4, TACR1-AS1, TACR1,
EVA1A-AS, EVA1A, GCFC2, AC005034.6, SUCLG1, ENSG00000289076, TMSB10, TCF7L1, PARTICL, MAT2A, VAMP8, TMEM150A, ATOH8, ST3GAL5, ENSG00000232504, IMMT, AC009309.1, REEP1, CHMP3, RNF103, CD8A, ANAPC1P2, EIF2AK3, RPIA, IGKV5-2,
IGKV3-7, ENSG00000214330, ENSG00000291142, ENSG00000233105, ENSG00000287362, MRPS5, ZNF514, ZNF892, ENSG00000289370, ENSG00000291176, ADRA2B, STARD7, ENSG00000204685, AC021188.1, NCAPH, LMAN2L, CNNM4, CNNM3, ENSG00000289135, ANKRD39, ENSG00000270748, ANKRD36, AC017099.2, UNC50, COA5,
MGAT4A, TSGA10, AC079447.1, C2orf15, LIPT1, ENSG00000273155, AFF3, AC092667.1, LONRF2, NMS, ENSG00000289077, TBC1D8, TBC1D8-AS1, CNOT11, SLC9A2, ENSG00000233639, ROSSALIND, FHL2, SULT1C2, GCC2, LIMS1, GCC2-AS1, EDAR, SH3RF3, ENSG00000259863,
MIR4265, ACOXL, BCL2L11, AC017002.6, ANAPC1, MERTK, ZC3H6, TTL, SLC20A1, ENSG00000237753, CKAP2L, PAX8-AS1, MIR1302-3, ENSG00000287165, WASH2P, ACTR3, ACTR3-AS1, AC110769.2, CCDC93, ENSG00000279227, INSIG2, C1QL2, STEAP3, DBI, TMEM37,
CFAP221, PTPN4, TMEM185B, RALB, LINC01101, AC067960.1, TFCP2L1, RNU4ATAC, ENSG00000265451, CLASP1, NIFK-AS1, LINC01823, AC012508.1, AC012508.2, LOC105373604, ERCC3, AC068282.1, MAP3K2, MAP3K2-DT, AC068282.2, MIR4783, IWS1, LIMS2, POLR2D, SAP130,
HS6ST1, RAB6C, RAB6C-AS1, CCDC74B, SMPD4, MZT2B, PTPN18, AMER3, LOC124907890, SMIM39, PLEKHB2, MIR4784, SMPD4BP, MZT2A, CCDC74A, LINC03124, CDRT15P3, ENSG00000230992, GPR39, LYPD1, NCKAP5-AS2, AC092623.1, TMEM163, ENSG00000287463, CCNT2,
ENSG00000224043, DARS1, DARS1-AS1, CXCR4, SPOPL, ENSG00000228043, NXPH2, QTMAN, AC018678.1, ACVR2A, KIF5C, ENSG00000231079, AC105402.4, LYPD6, RND3, NMI, FMNL2, ARL6IP6, PRPF40A, GALNT13, NR4A2, GPD2, AC096589.1, ACVR1C, UPP2,
ACVR1, PKP4-AS1, WDSUB1, BAZ2B, BAZ2B-AS1, MARCHF7, AC009961.1, CD302, AC009961.4, LINC02478, RBMS1, GCA, FIGN, GRB14, GALNT3, TTC21B, B3GALT1, AC073050.1, STK39, CERS6, LRP2, ENSG00000213160, SSB, UBR3, MYO3B,
ENSG00000213981, SP5, LINC01124, ERICH2, ENSG00000234350, GAD1, AC007405.2, GORASP2, DCAF17, METTL8, CYBRD1, ENSG00000288958, AC078883.2, PDK1, ENSG00000225205, RAPGEF4, RAPGEF4-AS1, MAP3K20, SP3, ENSG00000289296, GPR155, ENSG00000226853, WIPF1, CHN1, ATP5MC3,
LNPK, HOXD13, HOXD8, ENSG00000237380, ENSG00000226363, HOXD1, HAGLR, MIR7704, ENSG00000279160, MTX2, NFE2L2, AC079305.1, MIR6512, PDE11A, OSBPL6, CHROMR, PRKRA, PJVK, FKBP7, UBE2E3, ENSG00000236153, ITGA4, CERKL, ITPRID2, ENSG00000260742,
ITGAV, ZSWIM2, SLC40A1, AKAP19, INPP1, MFSD6, NEMP2, NEMP2-DT, AC006460.2, GLS, AC005540.1, MYO1B, MYO1B-AS1, NABP1, ENSG00000288900, TMEFF2, SLC39A10, DNAH7, STK17B, CCDC150, ENSG00000282836, HSPE1, HSPD1, PLCL1, SATB2,
FTCDNL1, SPATS2L, KCTD18, NIF3L1, PPIL3, ORC2, ENSG00000183308, NDUFB3, HYCC2, CFLAR, CASP8, TMEM237, AC007279.2, ALS2, AC079354.3, AC064836.3, FAM117B, ICA1L, CYP20A1, ENSG00000289294, ABI2, RAPH1, NRP2, ENSG00000227946, NDUFS1,
EEF1B2, ENSG00000277502, ADAM23, KLF7, MIR7845, METTL21A, FZD5, PLEKHM3, PIKFYVE, MAP2, UNC80, ACADL, ERBB4, SPAG16, ENSG00000196096, ATIC, FN1, ENSG00000230695, MARCHF4, IGFBP2, MIR6809, TNS1, TNS1-AS1, ARPC2, PNKD,
TMBIM1, CATIP, CATIP-AS2, CTDSP1, TTLL4, WNT10A, LOC124906119, FEV, CRYBA2, NHEJ1, CNPPD1, ENSG00000290093, AC068946.3, ABCB6, TUBA4A, TUBA4B, DNAJB2, PTPRN, ENSG00000232789, DNPEP, DNPEP-AS1, SPEG, CHPF, TMEM198, OBSL1,
SLC4A3, ENSG00000290000, EPHA4, AC079834.2, CT75, RNF228, SGPP2, FARSB, ACSL3, SERPINE2, CUL3, MIR4439, IRS1, AC010735.2, RHBDD1, ENSG00000290086, COL4A4, COL4A3, MFF, MFF-DT, AGFG1, MIR5703, TRIP12, FBXO36, ITM2C,
GPR55, NUCLEOLIN, TEX44, AC104634.2, PTMA, MIR1244-1, COPS7B, PDE6D, NPPC, DIS3L2, ENSG00000275157, ALPP, ECEL1P2, CHRNG, EFHD1, NGEF, ARL4C, LOC101927896, LRRFIP1, HES6, ASB1, TWIST2, NDUFA10, GPC1, MIR149,
ANKMY1, DUSP28, CAPN10, CAPN10-DT, GPR35, KIF1A, MAB21L4, CROCC2, SNED1, AC093585.1, ENSG00000225521, MTERF4, ENSG00000289253, HDLBP, SEPTIN2, STK25, ENSG00000289555, BOK, LOC105373974, ATG4B, THAP4, DTYMK, ING5, D2HGDH, AC114730.1,
PDCD1, ENSG00000233806, AL034548.1, ZCCHC3, NRSN2-AS1, NRSN2, TRIB3, RBCK1, TBC1D20, SRXN1, SCRT2, ENSG00000270299, FAM110A, TMEM74B, ENSG00000274269, SNPH, FKBP1A, ENSG00000274322, MIR6869, NSFL1C, AL117335.1, SIRPA, PDYN-AS1, STK35, ENSG00000226644,
ENSG00000286022, AL121899.4, ZNF343, NOP56, MIR1292, EBF4, ENSG00000241690, C20orf141, PCED1A, VPS16, MRPS26, AVP, UBOX5-AS1, LZTS3, ENSG00000289183, DDRGK1, SLC4A11, AL109976.1, DNAAF9, ENSG00000288577, ADISSP, CDC25B, LINC01730, ENSG00000274949, MAVS,
PANK2, ENSG00000229539, RNF24, SMOX, LINC01433, ADRA1D, PRNP, PRND, PRNT, AL133396.2, RASSF2, SLC23A2, TMEM230, PCNA, CDS2, GPCPD1, CHGB, TRMT6, MCM8, ENSG00000286235, CRLS1, MCM8-AS1, FERMT1, ENSG00000182621, PLCB4,
PAK5, AL354824.1, JAG1, BTBD3, TASP1, ESF1, NDUFAF5, SEL1L2, MACROD2, ENSG00000273998, PCSK2, AL359511.3, BFSP1, DSTN, RRBP1, SNX5, MGME1, ZNF133, DZANK1, POLR3F, RBBP9, SMIM26, ENSG00000284776, SLC24A3, ENSG00000287430,
RIN2, AL121761.1, RPL12P12, NAA20, ENSG00000280229, INSM1, RALGAPA2, KIZ, XRN2, AL117332.1, NKX2-4, LOC105372558, ENSG00000289431, FOXA2, AL390037.1, GZF1, NAPB, CST3, SYNDIG1, APMAP, AL035661.2, ACSS1, ENTPD6, ENSG00000279322, PYGB,
ABHD12, GINS1, NINL, NANP, ZNF337-AS1, ZNF337, ENSG00000226465, ENSG00000227195, MIR663A, HM13-AS1, ID1, BCL2L1, TTLL9, DUSP15, PDRG1, RNA5SP481, AL049539.1, AL121583.1, ASXL1, NOL4L, NOL4L-AS1, AL133343.1, DNMT3B, MAPRE1, RPL12P3,
CBFA2T2, CHMP4B, ZNF341-AS1, RALY, RALY-AS1, EIF2S2, ASIP, AHCY, PIGU, TP53INP2, GGT7, TRPC4AP, EDEM2, PROCR, ENSG00000279253, MMP24OS, ENSG00000235214, EIF6, GDF5, CEP250, ERGIC3, ENSG00000224497, SPAG4, CPNE1, RBM12,
PHF20, SCAND1, AL035420.1, NORAD, AL035420.3, EPB41L1, DLGAP4, TGIF2, TGIF2-RAB5IF, NDRG3, DSN1, SAMHD1, MANBAL, SRC, BLCAP, AL109614.1, TTI1, RPRD1B, TGM2, ENSG00000235408, SNHG17, SNHG11, RALGAPB, PPP1R16B, SACK1D,
MAFB, RNA5SP484, TOP1, PLCG1, PLCG1-AS1, ZHX3, LPIN3, CHD6, SRSF6, ENSG00000288000, L3MBTL1, MYBL2, TOX2, OSER1, OSER1-DT, GDAP1L1, FITM2, TTPAL, PKIG, ADA, AL118522.1, YWHAB, AL008725.1, PABPC1L, WFDC5,
SDC4, SYS1, SYS1-DBNDD2, DBNDD2, WFDC2, DNTTIP1, WFDC3, TNNC2, SNX21, ACOT8, ZSWIM3, CTSA, NEURL2, AL008726.1, PCIF1, AL162458.1, ZNF335, MMP9, SLC12A5, SLC12A5-AS1, NCOA5, CDH22, SLC35H1, LOC124904917, ELMO2,
SLC2A10, EYA2, RNU6-563P, NCOA3, SULF2, ENSG00000234967, LINC01523, ENSG00000237423, AL137078.2, PREX1, ZNFX1, ZFAS1, SNORD12C, ENSG00000274760, ENSG00000277830, KCNB1, B4GALT5, SLC9A8, SPATA2, RNF114, UBE2V1, AL161937.1, LINC01275, LINC01273, CEBPB,
CEBPB-AS1, PELATON, LINC01270, LINC01271, PTPN1, RIPOR3-AS1, PARD6B, BCAS4, ADNP, ADNP-AS1, MIR3194, NFATC2, ATP9A, LINC01429, ZFP64, TSHZ2, CYP24A1, PFDN4, RTF2, BMP7, LOC112268270, RAE1, RBM38, ENSG00000218018, CTCFL,
PCK1, PMEPA1, NKILA, AL354984.1, VAPB, STX16, STX16-NPEPL1, AL132655.3, GNAS, NELFCD, ENSG00000285091, CTSZ, ATP5F1E, ENSG00000289837, PHACTR3, SYCP2, FAM217B, ENSG00000228340, LOC105372703, LSM14B, PSMA7, SS18L1, MTG2, ENSG00000289537, ENSG00000130703,
ADRM1, RPS21, RPS21-DT, LOC105376995, ENSG00000174403, ENSG00000273812, ENSG00000289634, SLCO4A1, AL357033.1, AL357033.3, ENSG00000277496, NTSR1, ENSG00000223669, OGFR, OGFR-AS1, TCFL5, DIDO1, BHLHE23, ENSG00000272259, ENSG00000225978, HAR1B, ENSG00000274915, AL096828.1, BIRC7, ENSG00000222439,
KCNQ2, PPDPF, PTK6, AL121829.2, FNDC11, GMEB2, MHENCR, STMN3, RTEL1, ARFRP1, ZGPAT, ENSG00000273154, SLC2A4RG, ENSG00000229299, ZBTB46, ENSG00000279610, TPD52L2, ENSG00000268858, ENSG00000290226, DNAJC5, ZNF512B, SOX18, TCEA2, LKAAEAR1, MYT1,
PCMTD2, LOC102724159, MIR99AHG, LINC01549, CXADR, MRPL39, JAM2, APP, APP-DT, CCT8, ENSG00000236056, TIAM1, SOD1, ENSG00000234509, SCAF4, HUNK, EVA1C, CFAP298, CFAP298-TCP10L, SYNJ1, PAXBP1-AS1, OLIG2, IFNAR2, IFNAR2-IL10RB, ENSG00000223799,
IL10RB, IFNGR2, ENSG00000289939, TMEM50B, DNAJC28, GART, SON, ITSN1, RPS5P2, RCAN1, ENSG00000288711, SETD4, ENSG00000236677, CBR3, CBR3-AS1, DOP1B, MORC3, AP000692.2, CHAF1B, CLDN14-AS1, ENSG00000289221, SIM2, HLCS, HLCS-AS1, TTC3,
PIGP, VPS26C, AP001412.1, DYRK1A, AP001437.1, AP001437.2, KCNJ6, ERG, LINC00114, ETS2, ENSG00000205622, ENSG00000289445, PSMG1, AF129408.1, BRWD1, ENSG00000255568, HMGN1, GET1, GET1-SH3BGR, LCA5L, SH3BGR, BACE2, MIR3197, ENSG00000280109, ENSG00000184012,
LINC00112, LINC00479, PRDM15, ABCG1, TFF3, TFF1, SLC37A1, PDE9A, WDR4, NDUFV3, PDXK, ENSG00000281420, CSTB, RRP1, AATBC, ENSG00000226543, AGPAT3, ENSG00000289546, RNU6-859P, ENSG00000288593, PFKL, ENSG00000230061, LRRC3, LRRC3-DT, KRTAP10-2,
KRTAP10-10, KRTAP12-5P, TSPEAR, UBE2G2, ENSG00000236519, SUMO3, PTTG1IP, ENSG00000289009, ITGB2, SLX9, LINC01547, LINC00165, POFUT2, ENSG00000223768, ENSG00000288842, BX322557.1, COL18A1, ENSG00000273796, COL18A1-AS1, MIR6815, SLC19A1, ENSG00000288885, PCBP3, AJ011931.1, ENSG00000289224,
COL6A1, COL6A2, ENSG00000227438, SPATC1L, AP001469.1, LSS, MCM3AP-AS1, C21orf58, DIP2A, ENSG00000289421, ENSG00000289511, XKR3, IL17RA, HDHD5, HDHD5-AS1, ADA2, CECR3, CECR2, AC007666.2, BCL2L13, ATP6V1E1, MIR648, AC016027.3, MICAL3, PEX26,
AC016027.1, ENSG00000288683, TUBA8, DGCR5, CA15P1, SLC25A1, HIRA, MRPL40, UFD1-AS1, C22orf39, AC000068.3, UFD1, CDC45, SEPTIN5, TBX1, COMT, ARVCF, TANGO2, TRMT2A, RANBP1, ZDHHC8, LINC00896, RTN4R, PRODHLP, DGCR6L,
AC007663.3, ENSG00000188280, CCDC74BP1, ENSG00000276427, SNAP29, PI4KA, CRKL, LINC01637, AIFM3, LZTR1, AC002470.1, THAP7, THAP7-AS1, P2RX6, ENSG00000284130, LRRC74B, ENSG00000206145, ENSG00000290799, BCRP2, UBE2L3, SDF2L1, LOC107985532, ENSG00000284630, PPIL2, MAPK1,
PPM1F, ENSG00000224086, TOP3B, IGLVIV-65, IGLV11-55, ENSG00000286129, IGLV9-49, IGLV1-47, IGLV7-46, IGLV1-44, ZNF280B, PRAME, PRAME-AS, IGLV3-6, ENSG00000253234, ENSG00000211682, IGLC7, GNAZ, RSPH14, RAB36, BCR, BCRP8, ZDHHC8BP, ENSG00000234928, ENSG00000227755,
ENSG00000224277, GUSBP11, ENSG00000290440, SLC2A11, AP000350.5, MIF, CABIN1, SUSD2, ADORA2A, LRRC75B, SGSM1, KIAA1671, LOC105372969, ENSG00000285690, IGLL3P, CRYBB2P1, AL008721.2, GRK3, GRK3-AS1, SEZ6L, LOC105372971, TPST2, MIAT, ENSG00000226912, LINC01638,
MN1, PITPNB, TTC28-AS1, ENSG00000277460, TTC28, CHEK2, HSCB, XBP1, Z93930.2, ZNRF3, ZNRF3-AS1, AL031186.1, GAS2L1, RASL10A, AP1B1, ENSG00000290778, NEFH, AC005529.1, THOC5, NIPSNAP1, ZMAT5, MTMR3, LIF-AS1, LIF, LIF-AS2,
ENSG00000279699, TBC1D10A, RNF215, SEC14L2, LOC105372990, SEC14L3, GAL3ST1, SLC35E4, OSBP2, MORC2, TUG1, SMTN, SELENOM, PLA2G3, RNF185, MIR3928, LIMK2, PATZ1, ENSG00000213888, DRG1, EIF4ENIF1, AL096701.4, SFI1, PISD, DEPDC5,
AL008719.1, ENSG00000230866, RFPL2, SLC5A4-AS1, RTCB, FBXO7, SYN3, LARGE1, HMGXB4, TOM1, HMOX1, RASD2, ENSG00000288777, MB, Z95114.4, MIR6819, Z82215.1, MYH9, MYH9-DT, AL022313.2, TXN2, FOXRED2, EIF3D, CACNG2, ENSG00000234688,
MPST, TST, KCTD17, IL2RB, ENSG00000235237, RAC2, ELFN2, CARD10, GGA1, SH3BP1, ENSG00000285304, PDXP-DT, PDXP, LGALS1, TRIOBP, H1-0, ANKRD54, MIR658, MICALL1, PICK1, MAFF, TMEM184B, ENSG00000291015, KCNJ4, CBY1,
FAM227A, JOSD1, GTPBP1, SUN2, DNAL4, NPTXR, APOBEC3B, APOBEC3C, ENSG00000284554, APOBEC3D, APOBEC3F, APOBEC3G, APOBEC3H, CBX7, AL031590.1, LOC124905119, SYNGR1, TAB1, MIEF1, ATF4, ENSG00000235647, TNRC6B, ENSG00000261202, ADSL, ENSG00000284431,
ENSG00000272834, MCHR1, ST13, XPNPEP3, RBX1, EP300, MIR1281, EP300-AS1, L3MBTL2, CHADL, RANGAP1, TEF, ACO2, TOB2, ENSG00000289841, PHF5A, POLR3H, DESI1, XRCC6, SNU13, C22orf46P, CCDC134, TNFRSF13C, CENPM, SEPTIN3,
NAGA, Z99716.2, SMDT1, NDUFA6, NDUFA6-DT, TCF20, ENSG00000182057, LOC101927344, RRP7A, SERHL2, POLDIP3, Z93241.1, RNU12, CYB5R3, ARFGAP3, PACSIN2, TTLL1, BIK, TTLL12, SCUBE1-AS1, PNPLA5, SAMM50, ENSG00000228807, RTL6, LINC00229,
PRR5, PRR5-ARHGAP8, PHF21B, NUP50, NUP50-DT, KIAA0930, AL008718.2, SIRAL2, SMC1B, RIBC2, FBLN1, LOC730668, LOC124905134, ENSG00000182257, ENSG00000241990, AL121672.3, ENSG00000197182, CDPF1, ENSG00000289858, GTSE1, GTSE1-DT, TRMU, CELSR1, ENSG00000288754, TBC1D22A,
LOC124905143, BRD1, ZBED4, MIR6821, MOV10L1, PANX2, TRABD, TRABD-AS1, DENND6B, PPP6R2, SBF1, MIOX, NCAPH2, LMF2, SCO2, KLHDC7B, SYCE3, CHKB, CHKB-DT, MAPK8IP2, ENSG00000251322, RPL23AP82, CHL1, ENSG00000224318, CNTN4,
ENSG00000288831, TRNT1, CRBN, BHLHE40, ARL8B, EDEM1, AC026202.2, AC026202.3, OXTR, RAD18, THUMPD3, AC026191.1, SETD5, THUMPD3-AS1, MTMR14, CPNE9, BRPF1, OGG1, CAMK1, TADA3, ARPC4, ARPC4-TTLL3, TTLL3, CIDEC, JAGN1,
PRRT3, AC022007.1, BRK1, VHL, IRAK2, GHRLOS, ENSG00000276678, SEC13, ATP2B2, HRH1, VGLL4, SYN2, TIMP4, PPARG, MKRN2, CAND2, IQSEC1, ENSG00000223398, HDAC11, HDAC11-AS1, LINC00620, WNT7A, ENSG00000228242, ENSG00000290044, XPC
